Organism: Homo sapiens
Source: ChEA3 tissue library, skin
Content: genes co-expressed with the factor in samples of this tissue

Co-expressed genes (300):
TFF1, MMP7, PIGR, OLFM4, PIP, FAM3D, PPP1R1B, TMPRSS11A, LRRC26, MYBPC1, ZG16B, TCN1, SYNM, MB, LMAN1L, MUC21, CRNN, CRISP3, FDCSP, MUC7, DMBT1, BPIFB2, ODAM, C6orf58, STATH,
XIRP1, KLHL40, MUC5B, AZGP1, C4A, SMYD1, MYL2, PADI2, MYH7, NRAP, SLC14A1, ACTN2, TC2N, ELAPOR1, LYZ, CSRP3, AMPD1, KRT13, KRT4, TNNT3, FOXI1, PPP1R3A, SLN, ACTA1, AMY1C,
TNNC1, KLHL41, NEBL, ELF3, RAPGEF5, MYBPC2, SMPX, IL36A, TNFSF10, COX6A2, DUOXA2, LONRF3, TCAP, PRR4, CKM, CHI3L2, ATP2A1, NFKBIA, CSN3, MYOT, NEB, MTUS1, RARRES1, CMYA5, XBP1,
IGHA2, LMOD2, PATJ, SVIL, MMP10, SLC12A2, MUCL1, HJV, MYL1, TRIM54, TMPRSS2, MMP13, TNN, TNNC2, PARM1, MYF6, TMPRSS11B, ADAMTS9, CFTR, FMO2, TFCP2L1, GAREM1, TRDN, RP11-689E3.2, EHF,
BIRC3, GRHL1, JCHAIN, CACNA1S, MGAM2, IGHV1OR15-2, ITPR2, XIRP2, ACSL5, EIF2AK3, NXPE2, TTN, SMTNL1, PLVAP, MYOZ1, MYO18B, KDM7A, MYOM1, EGLN3, VPS13D, CASQ2, MYOM2, GBP6, RP11-766F14.2, DES,
LRRC31, PFKFB3, DUSP26, CASQ1, CYP4X1, NTRK2, MYO5C, SLC26A3, NDRG2, HECTD1, ATP13A4, RALGAPA2, TMPRSS11E, MYZAP, ENO3, OBSCN, ZBTB7C, IGF1, CRACR2B, SYNE2, DUOX2, TMPRSS11D, IGLV4-69, SEMA3G, RP11-809N8.6,
SLC9A2, AGR2, PNRC1, SCGB2A2, CRYBG3, S100A7, PPP1R12B, ALOX5, IGKV2OR22-4, ACP3, AC233755.1, AKAP13, CTD-2545G14.2, TGM3, CSN1S1, BMP2, CACNB4, AC000111.4, ELF5, LALBA, NOS2, ZNF736P8Y, CYP4F23P, ITSN2, STAT3,
MAST4, IGLV7-43, DSC2, TFF3, PGR, MYH2, GSDMC, RP5-892F13.2, REXO1L3P, IGHV4-28, FAM110C, STYXL2, RP11-348M3.2, EGFLAM, PGC, HLA-DRB4, PADI1, RP11-551G24.3, PALMD, CSF1R, NRG2, MYCBP2, OR13C9, CLCA4, ARHGEF12,
ATP8A2P1, RASSF5, PLCG2, PPFIBP2, PDLIM3, SPARCL1, SERPINB4, AQP3, ARHGAP32, SACK1F, CLDN10, FCN2, TLE3, TXLNB, ACKR1, IGHV3-53, H1-8, TRAV8-6, PPL, PRR13P3, SEMA4A, KIAA1217, ITPR1, POM121L8P, KRT8P9,
TNNI2, KREMEN1, RP3-425P12.4, MGAT4A, PIK3R1, VEGFD, MAOB, FXYD6-FXYD2, PRLR, CH507-9B2.1, PLA2G4E, HSPA1B, RP11-454K7.2, CLIC5, CCDC185, ALDH3B2, TNFAIP2, AC002486.3, KIAA1671, OGFRL1, DSC3, FCGBP, GOLGB1, APOD, TRBV7-2,
EEIG1, PYGM, TTC39A, CTC-436K13.4, BARX2, BTG2, NOD2, DPPA2P4, CD93, ALDH2, GABARAPL3, ERAP1, NBPF19, PLIN4, DOCK1, ATP2A3, VAV3, ACSM3, ZC3H12A, KB-1592A4.16, LRBA, IGLC2, BAG1, ASTL, CYP4Z2P,
ATP6V0CP1, FBP2, CTD-2007N20.1, RP11-400G3.5, DHRS7C, STAC3, IGHV1OR15-3, HSPA12B, GGTA1P, NR4A3, ACSM1, CTNNA3, IGHV3-72, ABCC11, CD74, PECAM1, KRT127P, FAT2, RP11-111A24.2, HSD3BP2, LY75-CD302, KTN1, PBX2P1, IGHV3OR16-12, BNIP3P41

Transcription factor: LTF (lactotransferrin)
